# lipoic acid binding

Organism: Escherichia coli K-12
Source: Gene Ontology annotations
Aspect: molecular function
Evidence codes: IDA direct assay

Binding to lipoic acid, 1,2-dithiolane-3-pentanoic acid.

Genes annotated directly (2):
- aceF (pyruvate dehydrogenase E2 subunit): enables, IDA PMID:12651118
- sucB (2-oxoglutarate dehydrogenase E2 subunit): enables, IDA PMID:1854331

Identifier: GO:0031405
Parent terms: is a fatty acid binding; is a heterocyclic compound binding; is a sulfur compound binding
